Organism: Homo sapiens
Source: Probes & Drugs

Targets (19):
- GABRA5 (gamma-aminobutyric acid type A receptor subunit alpha5): positive allosteric modulator; biochemical pActivity 9.07; drug target
- TSPO (translocator protein): biochemical pActivity 9.07
- GABRA1 (gamma-aminobutyric acid type A receptor subunit alpha1): allosteric modulator; biochemical pActivity 8.9
- GABRA4 (gamma-aminobutyric acid type A receptor subunit alpha4): biochemical pActivity 9.07
- GABRB1 (gamma-aminobutyric acid type A receptor subunit beta1): biochemical pActivity 9.07
- GABRP (gamma-aminobutyric acid type A receptor subunit pi): positive allosteric modulator; biochemical pActivity 9.07; drug target
- GABRA2 (gamma-aminobutyric acid type A receptor subunit alpha2): biochemical pActivity 9.07
- GABRG3 (gamma-aminobutyric acid type A receptor subunit gamma3): positive allosteric modulator; biochemical pActivity 9.07; drug target
- GABRB3 (gamma-aminobutyric acid type A receptor subunit beta3): positive allosteric modulator; biochemical pActivity 9.07; drug target
- GABRA3 (gamma-aminobutyric acid type A receptor subunit alpha3): biochemical pActivity 9.07
- GABRQ (gamma-aminobutyric acid type A receptor subunit theta): positive allosteric modulator; biochemical pActivity 9.07; drug target
- GABRA6 (gamma-aminobutyric acid type A receptor subunit alpha6): positive allosteric modulator; biochemical pActivity 9.07; drug target
- GABRB2 (gamma-aminobutyric acid type A receptor subunit beta2): positive allosteric modulator; biochemical pActivity 9.07; drug target
- NR1I2 (nuclear receptor subfamily 1 group I member 2): partial agonist
- GABRG1 (gamma-aminobutyric acid type A receptor subunit gamma1): positive allosteric modulator; biochemical pActivity 9.07; drug target
- ADRA1A (adrenoceptor alpha 1A): biochemical pActivity 4.92
- GABRE (gamma-aminobutyric acid type A receptor subunit epsilon): positive allosteric modulator; biochemical pActivity 9.07; drug target
- GABRG2 (gamma-aminobutyric acid type A receptor subunit gamma2): biochemical pActivity 9.07
- GABRD (gamma-aminobutyric acid type A receptor subunit delta): positive allosteric modulator; biochemical pActivity 9.07; drug target

Compound: CLONAZEPAM
